ZFP41 (ZFP41 zinc finger protein)
Homo sapiens, ChEA3 tissue library, brain

Content: genes co-expressed with the factor in samples of this tissue

Co-expressed genes (300):
NEURL4, MPRIP, PPP1R9B, KRTAP5-2, NUMA1, PLEC, RP11-958N24.1, PRR12, INTS1, MROH1, ELFN2, CLIP2, LMTK3, PKD1P1, NCOR2, RP11-1212A22.1, MEGF8, TSPOAP1, ZBTB45P1, CEP170B, TTBK1, MINK1, SPTBN4, KMT2D, PRRC2A,
MAPK8IP3, LENG8, CACNA1C, SGSM2, GRK2, CADM3, TAOK2, CACNA1B, SBF1, ZSWIM8, ANAPC2, JAKMIP3, PPFIA3, SCAF1, ARHGEF2, MICAL3, SHANK1, SPTBN2, PNPLA6, SIN3B, EVI5L, PITPNM2, CACNA1I, SH3PXD2A, ZC3H7B,
WNK2, CALCOCO1, PLEKHM2, MAFK, KIF1A, ADGRB2, CICP14, TOM1L2, GRIN1, ACAP3, SLC4A3, RAP1GAP2, PLEKHG5, ABCA3, SPEG, SH3BP5, SRCIN1, KLC2, DLGAP3, SPTAN1, ATP2A2, TESK1, LRP1, MCF2L, CTIF,
NFASC, PLCH2, MAST1, ADD1, BRSK1, COBL, NPIPA1, PCDH1, JADE2, OGFR, HDAC5, ATN1, ADGRL1, WASH5P, PKD1, MYO18A, DCTN1, SUN2, MAN2A2, KIFC2, GPR162, AC068279.3, CDC42BPB, BSN, ADGRB1,
DNAJC5, NRXN2, ATG2A, DSCAML1, KCNT1, CIC, PPP6R1, PDZD4, FKBP8, GDI1, SNRNP70, PINK1, HIP1R, CSPG4P11, MAP3K10, DOCK3, DNAH1, ZBTB47, MLLT6, RUSC2, PKD1P6, GPR61, PIP5K1C, IQSEC2, SYT7,
APBA1, GNAO1, HECTD4, TNK2, IQSEC1, RUSF1, ABLIM3, ATP13A2, NYAP1, ANKRD24, TNPO2, PRSS51, MAPT, NISCH, SLC9A3, SYNGAP1, CHD5, IDUA, MAP4, AL589743.1, PICK1, GIT1, MAL2, TUBGCP6, PPP1R12C,
GNB1, TSSK5P, MTSS2, B3GAT1, ARHGEF25, CLSTN1, ABCC8, AP2B1, SHISA7, MADD, MAPKBP1, VIPR1, NLGN2, FAM131B, SMIM10L2A, MEF2D, FAM168A, TRIO, KCNQ2, MAPK8IP1, AP3B2, CLUH, CELSR2, RAP1GAP, JAG2,
KNDC1, RP11-106M3.2, PI4KA, RIMS4, NFIX, CUL9, CLSTN3, FBXO41, AP2M1, ARHGAP23, TMEM259, DGKZ, HR, IQSEC3, CC2D1A, ATP2B3, DLG4, EEF1A2, ST6GALNAC6, PACS1, FMNL1, FURIN, MGRN1, SLC34A3, PPP2R2C,
STX1A, UNC13A, NRBP2, DIRAS1, GOLGA7B, SV2A, PITPNM3, PPFIA4, MAZ, ARHGEF4, BIN1, DNM1, TSPYL2, JPH4, RAI1, OR2C3, PACS2, ATXN7L3, AGAP1, IRF2BP1, CLPTM1, TPPP, BEGAIN, APP, MIB2,
GRIPAP1, PRKCSH, SREBF2, INF2, ABR, DAB2IP, ZER1, RPS6KA4, TRANK1, JPH3, SEPTIN5, IDS, CNTNAP1, GABBR1, ARHGEF17, SNPH, THRA, GGT7, MICAL2, STXBP1, TMEM151B, KIF3C, RUNDC3A, RIPOR1, GRIK5,
SCAMP5, PPP2R5B, SEPTIN3, ACADVL, ATP1A3, MTCL2, PITPNM1, SLC6A17, RASGRF1, GRAMD1B, HCN2, APBB1, CD99L2, UBR4, FAM219A, RAB3A, TRIM9, GBF1, SLC26A1, MTUS2, PNMA3, EPB41L1, PSAP, WNK1, ABCA2,
SMG5, BTBD2, TBC1D9B, UNC5A, LHFPL4, OGDHL, NCS1, SPATA20, RP11-5A19.5, ATP6V0E2, APC2, AC138969.4, PARP4P3, SEC16B, TP53TG3D, NOMO1, TNRC18, DENND3, SFXN3, DENND4B, ZBTB4, NCAM1, ADORA1, CAMTA2, DVL1
